Organism: Homo sapiens
Source: Enrichr library MAGMA Drugs and Diseases
Set type: genes mapped to variants associated with a trait
Resource: https://github.com/nybell/drugsets/tree/main/DATA/GENESETS

Genes (9):
APBB1, AR, FLT3, POLA1, POLD1, POLE, RRM1, RRM2, RRM2B

Set: Clofarabine
